Organism: Homo sapiens
Source: Harmonizome dataset Pathway Commons Protein-Protein Interactions
Set type: interacting protein
Association: protein-protein associations from low-throughput or high-throughput protein-protein interaction data
Measurement: association by data aggregation

Genes (112):
ARF6, AVP, CSNK2B, DDOST, EDN1, EDN2, EIF1B, FAU, FBXO6, GCG, GHRL, GIP, HLA-B, HNF4A, NEDD8, OXT, RNF2, RPL10, RPL10A, RPL11, RPL12, RPL13, RPL13A, RPL14, RPL15,
RPL17, RPL18, RPL18A, RPL19, RPL21, RPL22, RPL23, RPL23A, RPL24, RPL26, RPL26L1, RPL27, RPL27A, RPL28, RPL29, RPL3, RPL30, RPL31, RPL32, RPL34, RPL35, RPL35A, RPL36, RPL36A, RPL37,
RPL37A, RPL38, RPL39, RPL3L, RPL4, RPL41, RPL5, RPL6, RPL7, RPL7A, RPL8, RPLP0, RPLP1, RPLP2, RPN1, RPN2, RPS10, RPS11, RPS12, RPS13, RPS14, RPS15, RPS15A, RPS16, RPS17,
RPS18, RPS19, RPS2, RPS20, RPS21, RPS23, RPS24, RPS25, RPS26, RPS27, RPS27A, RPS28, RPS29, RPS3, RPS3A, RPS4X, RPS4Y1, RPS5, RPS6, RPS7, RPS8, RPS9, RPSA, SEC61A1, SEC61A2,
SEC61B, SEC61G, SLC35F6, SSR1, SSR2, SSR3, SSR4, TNFRSF14, TRAF6, TRAM1, UBA52, UBC

Set: SEC11A
SEC11 homolog A (S. cerevisiae). This gene encodes a member of the peptidase S26B family. The encoded protein is an 18kDa subunit of the signal peptidase complex and has been linked to cell migration and invasion, gastric cancer and lymph node metastasis. Alternative splicing results in multiple transcript variants. A related pseudogene has been identified on chromosome 8. [provided by RefSeq, Dec 2012] (NCBI Entrez Gene Database, 23478)
Link: http://www.ncbi.nlm.nih.gov/gene/23478
